# congenital heart defects, multiple types

Organism: Homo sapiens
Source: GenCC gene-disease validity submissions

Genes (11):
- ANKRD11 (ankyrin repeat domain 11): limited (autosomal dominant, Ambry Genetics)
- ASB17 (ankyrin repeat and SOCS box containing 17): limited (autosomal dominant, Ambry Genetics)
- BMPR1A (bone morphogenetic protein receptor type 1A): limited (autosomal dominant, Ambry Genetics)
- CITED2 (Cbp/p300 interacting transactivator with ED-rich tail 2): moderate (autosomal dominant, Ambry Genetics)
- DLC1 (DLC1 Rho GTPase activating protein): limited (autosomal dominant, Ambry Genetics)
- FGF10 (fibroblast growth factor 10): limited (autosomal dominant, Ambry Genetics)
- HAND2 (heart and neural crest derivatives expressed 2): limited (autosomal dominant, Ambry Genetics)
- MCTP2 (multiple C2 and transmembrane domain containing 2): limited (autosomal dominant, Ambry Genetics)
- PRKD1 (protein kinase D1): moderate (autosomal recessive, Ambry Genetics)
- RBFOX2 (RNA binding fox-1 homolog 2): strong (autosomal dominant, Ambry Genetics)
- SMAD6 (SMAD family member 6): limited (autosomal dominant, Ambry Genetics)

Identifier: MONDO:0000119
